Organism: Homo sapiens
Source: miEAA, GO Annotations indirect mature

microRNAs (5):
- hsa-miR-10a-5p
- hsa-miR-3613-3p
- hsa-miR-375-3p
- hsa-miR-449b-3p
- hsa-miR-4668-5p

microRNA set: P2Y1 nucleotide receptor binding (GO:0031812)
